Organism: Homo sapiens
Source: Enrichr library Virus-Host PPI P-HIPSTer 2020
Set type: human proteins that interact, or are predicted to interact, with a virus or viral protein
Resource: http://phipster.org/

Genes (18):
- YWHAB (tyrosine 3-monooxygenase/tryptophan 5-monooxygenase activation protein beta)
- SFN (stratifin)
- STAT1 (signal transducer and activator of transcription 1)
- YWHAG (tyrosine 3-monooxygenase/tryptophan 5-monooxygenase activation protein gamma)
- PCK1 (phosphoenolpyruvate carboxykinase 1)
- AP2A1 (adaptor related protein complex 2 subunit alpha 1)
- ATM (ATM serine/threonine kinase)
- GRB2 (growth factor receptor bound protein 2)
- UBC (ubiquitin C)
- YWHAH (tyrosine 3-monooxygenase/tryptophan 5-monooxygenase activation protein eta)
- SUMO2 (small ubiquitin like modifier 2)
- BRCA1 (BRCA1 DNA repair associated)
- APP (amyloid beta precursor protein)
- SRC (SRC proto-oncogene, non-receptor tyrosine kinase)
- YWHAQ (tyrosine 3-monooxygenase/tryptophan 5-monooxygenase activation protein theta)
- YWHAE (tyrosine 3-monooxygenase/tryptophan 5-monooxygenase activation protein epsilon)
- STAT3 (signal transducer and activator of transcription 3)
- YWHAZ (tyrosine 3-monooxygenase/tryptophan 5-monooxygenase activation protein zeta)

Gene set: Human adenovirus 17 protease
